Organism: Homo sapiens
Source: DisGeNET, all sources
Class: Disease or Syndrome

Score below 0.1, mostly text-mined (10):
- EPO (erythropoietin)
- ALAS2 (5'-aminolevulinate synthase 2)
- ATOX1 (antioxidant 1 copper chaperone)
- ATP7A (ATPase copper transporting alpha)
- HBB (hemoglobin subunit beta)
- HFE (homeostatic iron regulator)
- MT-CO2 (mitochondrially encoded cytochrome c oxidase II)
- PPARA (peroxisome proliferator activated receptor alpha)
- PTGS2 (prostaglandin-endoperoxide synthase 2)
- MTCO2P12 (MT-CO2 pseudogene 12)

Disease: Chronic anemia
UMLS: C0581384
